Organism: Homo sapiens
Source: Human Phenotype Ontology gene annotations (part 3 of 4)

Genes with this phenotype in their diseases, continued:
- MEIS2: Cleft palate-congenital heart defect-intellectual disability syndrome due to 15q14 microdeletion (ORPHA:261190, very frequent)
- MESD: osteogenesis imperfecta, type 20 (OMIM:618644, 1/5)
- MFSD8: neuronal ceroid lipofuscinosis 7 (OMIM:610951)
- MICU1: proximal myopathy with extrapyramidal signs (OMIM:615673, 11/11)
- MKKS (MKKS centrosomal shuttling protein): Bardet-Biedl syndrome (ORPHA:110, occasional)
- MKRN3 (makorin ring finger protein 3): Prader-Willi syndrome (OMIM:176270, very frequent)
- MKRN3-AS1: Prader-Willi syndrome (OMIM:176270, very frequent)
- MKS1: Bardet-Biedl syndrome (ORPHA:110, occasional); Joubert syndrome 28 (OMIM:617121, 1/2)
- MLYCD: Malonic aciduria (ORPHA:943, very frequent)
- MMP23B (matrix metallopeptidase 23B): 1p36 deletion syndrome (ORPHA:1606, very frequent)
- MN1: CEBALID syndrome (OMIM:618774, 18/20)
- MOCS3: Molybdenum cofactor deficiency, type B2 (OMIM:621373, 1/1)
- MORC2: developmental delay, impaired growth, dysmorphic facies, and axonal neuropathy (OMIM:619090, 20/22)
- MRAS: Noonan syndrome 11 (OMIM:618499, 1/1)
- MRE11: Ataxia-telangiectasia-like disorder (ORPHA:251347, occasional); ataxia-telangiectasia-like disorder 1 (OMIM:604391, 1/2)
- MRPS14: combined oxidative phosphorylation deficiency 38 (OMIM:618378, 1/1)
- MSL2: Karayol-Borroto-Haghshenas neurodevelopmental syndrome (OMIM:620985, 3/4)
- MSL3: Basilicata-Akhtar syndrome (OMIM:301032, 16/16)
- MSTO1: mitochondrial myopathy-cerebellar ataxia-pigmentary retinopathy syndrome (OMIM:617675); Mitochondrial myopathy-cerebellar ataxia-pigmentary retinopathy syndrome (ORPHA:502423, frequent)
- MSX1: Cleft lip/palate (ORPHA:199306, frequent)
- MT-ATP6: Familial infantile bilateral striatal necrosis (ORPHA:225154, frequent)
- MT-TL2: Alternating hemiplegia of childhood (ORPHA:2131, frequent)
- MTFMT: combined oxidative phosphorylation defect type 15 (OMIM:614947)
- MTHFS: neurodevelopmental disorder with microcephaly, epilepsy, and hypomyelination (OMIM:618367, 2/2)
- MTPAP: spastic ataxia 4 (OMIM:613672, 1/6)
- MYO7A: Usher syndrome type 1 (ORPHA:231169, frequent)
- MYO9A: myasthenic syndrome, congenital, 24, presynaptic (OMIM:618198)
- MYT1L (myelin transcription factor 1 like): intellectual developmental disorder, autosomal dominant 39 (OMIM:616521, 11/11); MYT1L-related developmental delay-intellectual disability-obesity syndrome (ORPHA:647799, very frequent)
- NAA15: intellectual developmental disorder, autosomal dominant 50, with behavioral abnormalities (OMIM:617787, 2/11)
- NALCN: congenital contractures of the limbs and face, hypotonia, and developmental delay (OMIM:616266, 12/12); Congenital limbs-face contractures-hypotonia-developmental delay syndrome (ORPHA:562528, frequent)
- NARS1: neurodevelopmental disorder with microcephaly, impaired language, and gait abnormalities (OMIM:619091, 22/24); neurodevelopmental disorder with microcephaly, impaired language, epilepsy, and gait abnormalities (OMIM:619092, 8/8)
- NAV3: neurodevelopmental disorder with poor or absent speech, dysmorphic facies, and behavioral abnormalities (OMIM:621182, 10/13)
- NAXD: NAD(P)HX dehydratase deficiency (OMIM:618321, 1/6)
- NBEA: neurodevelopmental disorder with or without early-onset generalized epilepsy (OMIM:619157, 24/24)
- NBN (nibrin): Nijmegen breakage syndrome (OMIM:251260, 10/11)
- NCDN: neurodevelopmental disorder with infantile epileptic spasms (OMIM:619373, 2/2)
- NDC1: neurodevelopmental disorder with achalasia, polyneuropathy, and alacrima (OMIM:621328, 3/3)
- NDST1: intellectual developmental disorder, autosomal recessive 46 (OMIM:616116, 8/8)
- NDUFA1: mitochondrial complex I deficiency, nuclear type 12 (OMIM:301020, 1/2)
- NDUFA8 (NADH:ubiquinone oxidoreductase subunit A8): mitochondrial complex I deficiency, nuclear type 37 (OMIM:619272, 2/2)
- NECAP1: Non-specific early-onset epileptic encephalopathy (ORPHA:442835, frequent)
- NECTIN1: Cleft lip/palate (ORPHA:199306, frequent)
- NEDD4L: periventricular nodular heterotopia 7 (OMIM:617201, 1/7)
- NEK1: short-rib thoracic dysplasia 6 with or without polydactyly (OMIM:263520, very rare)
- NEK10: Primary ciliary dyskinesia (ORPHA:244, occasional)
- NEMF: intellectual developmental disorder with speech delay and axonal peripheral neuropathy (OMIM:619099, 9/9)
- NEXMIF: X-linked intellectual disability, Cantagrel type (OMIM:300912, 9/9); Epilepsy with myoclonic-atonic seizures (ORPHA:1942, very rare)
- NF1: 17q11.2 microduplication syndrome (ORPHA:139474, occasional); neurofibromatosis-Noonan syndrome (OMIM:601321)
- NFE2L2: immunodeficiency, developmental delay, and hypohomocysteinemia (OMIM:617744, 1/4)
- NFIB: macrocephaly, acquired, with impaired intellectual development (OMIM:618286, 18/18)
- NFIX: Marshall-Smith syndrome (OMIM:602535, 5/6); 19p13.3 microduplication syndrome (ORPHA:447980, very frequent); Malan overgrowth syndrome (OMIM:614753, 5/5)
- NIPA1: 15q11.2 microdeletion syndrome (ORPHA:261183, frequent)
- NIPA2: 15q11.2 microdeletion syndrome (ORPHA:261183, frequent)
- NIPBL: Cornelia de Lange syndrome 1 (OMIM:122470, 29/35)
- NLGN3: autism (OMIM:209850); autism, susceptibility to, X-linked 1 (OMIM:300425, frequent)
- NLGN4X: autism (OMIM:209850); autism, susceptibility to, X-linked 2 (OMIM:300495)
- NME5: Primary ciliary dyskinesia (ORPHA:244, occasional)
- NME8: Primary ciliary dyskinesia (ORPHA:244, occasional)
- NONO: intellectual developmental disorder, X-linked, syndromic 34 (OMIM:300967, 3/3); Macrocephaly-intellectual disability-left ventricular non compaction syndrome (ORPHA:466791, frequent)
- NOS3: Moyamoya Disease 8 (OMIM:621469, 1/1)
- NOTCH3 (notch receptor 3): autosomal recessive cerebral arteriopathy with subcortical infarcts and leukoencephalopathy 1 (OMIM:621295, 2/2)
- NOVA2: neurodevelopmental disorder with or without autistic features and/or structural brain abnormalities (OMIM:618859, 6/6)
- NPAP1: Prader-Willi syndrome (OMIM:176270, very frequent)
- NPHP1: Bardet-Biedl syndrome (ORPHA:110, occasional)
- NR4A2: intellectual developmental disorder with language impairment and early-onset DOPA-responsive dystonia-parkinsonism (OMIM:619911, 2/3)
- NRAS: Noonan syndrome 6 (OMIM:613224, 1/5)
- NSD1: Sotos syndrome (OMIM:117550, 2/3)
- NSDHL: CK syndrome (ORPHA:251383, very frequent); CK syndrome (OMIM:300831)
- NSUN2: intellectual developmental disorder, autosomal recessive 5 (OMIM:611091)
- NSUN6: intellectual developmental disorder, autosomal recessive 82 (OMIM:620779, 3/3)
- NT5C2: hereditary spastic paraplegia 45 (OMIM:613162, 2/2)
- NTNG2: neurodevelopmental disorder with behavioral abnormalities, absent speech, and hypotonia (OMIM:618718, 15/15)
- NTRK2: Non-specific early-onset epileptic encephalopathy (ORPHA:442835, frequent)
- NUDT2: intellectual developmental disorder with or without peripheral neuropathy (OMIM:619844, 7/7)
- NUP107: Galloway-Mowat syndrome 7 (OMIM:618348); nephrotic syndrome, type 11 (OMIM:616730)
- NUP54: Familial infantile bilateral striatal necrosis (ORPHA:225154, frequent)
- NUP62: Familial infantile bilateral striatal necrosis (ORPHA:225154, frequent)
- NUS1: intellectual developmental disorder, autosomal dominant 55, with seizures (OMIM:617831, 4/6); Non-specific early-onset epileptic encephalopathy (ORPHA:442835, frequent)
- NXN: robinow syndrome, autosomal recessive 2 (OMIM:618529, 1/3)
- ODAD1: Primary ciliary dyskinesia (ORPHA:244, occasional)
- ODAD2: Primary ciliary dyskinesia (ORPHA:244, occasional)
- ODAD3: Primary ciliary dyskinesia (ORPHA:244, occasional)
- ODAD4: Primary ciliary dyskinesia (ORPHA:244, occasional)
- ODC1: neurodevelopmental disorder with alopecia and brain abnormalities (OMIM:619075, 3/3)
- OFD1: Primary ciliary dyskinesia (ORPHA:244, occasional)
- OGDH: oxoglutaricaciduria (OMIM:203740, 1/2)
- OPLAH: 5-oxoprolinase deficiency (ORPHA:33572, occasional)
- ORC6: Meier-Gorlin syndrome 3 (OMIM:613803, occasional)
- OSGEP: Galloway-Mowat syndrome 3 (OMIM:617729)
- OTOG: autosomal recessive nonsyndromic hearing loss 18B (OMIM:614945, 3/6)
- OTUD6B: intellectual developmental disorder with dysmorphic facies, seizures, and distal limb anomalies (OMIM:617452, 9/12)
- OTUD7A: neurodevelopmental disorder with hypotonia and seizures (OMIM:620790, 2/2)
- OTX2: syndromic microphthalmia type 5 (OMIM:610125, 2/2)
- OXR1: isolated cerebellar hypoplasia/agenesis (OMIM:213000, 5/5)
- PACS1: Schuurs-Hoeijmakers syndrome (OMIM:615009); Schuurs-Hoeijmakers syndrome (ORPHA:329224, very frequent)
- PACS2: developmental and epileptic encephalopathy, 66 (OMIM:618067, 13/13); Non-specific early-onset epileptic encephalopathy (ORPHA:442835, frequent)
- PAK1: intellectual developmental disorder with macrocephaly, seizures, and speech delay (OMIM:618158, 2/2)
- PAK3: intellectual developmental disorder, X-linked 30 (OMIM:300558, 5/5)
- PAN2: developmental delay with variable cardiac and renal congenital anomalies and dysmorphic facies (OMIM:621384, 2/2)
- PARS2: Non-specific early-onset epileptic encephalopathy (ORPHA:442835, frequent)
- PBX1: congenital anomalies of kidney and urinary tract syndrome with or without hearing loss, abnormal ears, or developmental delay (OMIM:617641)
- PCDH15: Usher syndrome type 1 (ORPHA:231169, frequent)
- PCDH19 (protocadherin 19): PCDH19 clustering epilepsy (ORPHA:714652, frequent)
- PCYT2: spastic paraplegia 82, autosomal recessive (OMIM:618770, 2/5)
- PDE2A: intellectual developmental disorder with paroxysmal dyskinesia or seizures (OMIM:619150, 5/5)
- PDE4D (phosphodiesterase 4D): acrodysostosis 2 with or without hormone resistance (OMIM:614613, 4/4)
- PDGFRA: Cleft lip/palate (ORPHA:199306, frequent)
- PDPN: 1p36 deletion syndrome (ORPHA:1606, very frequent)
- PEX1: peroxisome biogenesis disorder 1A (Zellweger) (OMIM:214100, 2/2); peroxisome biogenesis disorder 1B (OMIM:601539)
- PGAP1: intellectual disability, autosomal recessive 42 (OMIM:615802, 1/1)
- PGAP2: hyperphosphatasia with impaired intellectual development syndrome 3 (OMIM:614207, 1/2)
- PGBD5: neurodevelopmental disorder with seizures, hypotonia, and variable spasticity (OMIM:621482, 5/5)
- PGK1: Glycogen storage disease due to phosphoglycerate kinase 1 deficiency (ORPHA:713, frequent); glycogen storage disease due to phosphoglycerate kinase 1 deficiency (OMIM:300653)
- PGM2L1: neurodevelopmental disorder with hypotonia, dysmorphic facies, and skin abnormalities (OMIM:620191, 4/4)
- PHF21A: intellectual developmental disorder with behavioral abnormalities and craniofacial dysmorphism with or without seizures (OMIM:618725, 7/7)
- PHF8: intellectual developmental disorder, X-linked, syndromic, Siderius type (OMIM:300263)
- PHKA2: Glycogen storage disease due to liver phosphorylase kinase deficiency (ORPHA:264580, very rare)
- PHKB: Glycogen storage disease due to liver and muscle phosphorylase kinase deficiency (ORPHA:79240, occasional)
- PHKG2: Glycogen storage disease due to liver phosphorylase kinase deficiency (ORPHA:264580, very rare)
- PI4KA: Bilateral perisylvian polymicrogyria (ORPHA:98889, frequent); Gastrointestinal Defects and Immunodeficiency Syndrome 2 (OMIM:619708, 6/6)
- PIGG: intellectual disability, autosomal recessive 53 (OMIM:616917); Early-onset epilepsy-intellectual disability-brain anomalies syndrome (ORPHA:488635, frequent)
- PIGM: hypercoagulability syndrome due to glycosylphosphatidylinositol deficiency (OMIM:610293, 1/3)
- PIGO: hyperphosphatasia with impaired intellectual development syndrome 2 (OMIM:614749, 3/3)
- PIGV: hyperphosphatasia with impaired intellectual development syndrome 1 (OMIM:239300, occasional)
- PIK3R1: SHORT syndrome (OMIM:269880, 4/8)
- PLA2G6 (phospholipase A2 group VI): neurodegeneration with brain iron accumulation 2B (OMIM:610217); neurodegeneration with brain iron accumulation 2A (OMIM:256600, 3/6); PLA2G6-related neurodegeneration, infantile-onset (ORPHA:35069, occasional)
- PLAA: PLAA-associated neurodevelopmental disorder (ORPHA:521426, frequent); neurodevelopmental disorder with progressive microcephaly, spasticity, and brain anomalies (OMIM:617527, 7/7)
- PLAG1: Silver-Russell syndrome due to a point mutation (ORPHA:397590, frequent)
- PLP1: Pelizaeus-Merzbacher spectrum disorder (OMIM:312080, frequent); Pelizaeus-Merzbacher disease, classic form (ORPHA:280219, very frequent)
- PLPBP: epilepsy, early-onset, vitamin B6-dependent (OMIM:617290, 5/6)
- PMM2: PMM2-congenital disorder of glycosylation (OMIM:212065, 2/3); PMM2-CDG (ORPHA:79318, frequent)
- PMPCA: autosomal recessive spinocerebellar ataxia 2 (OMIM:213200, 14/16); Autosomal recessive cerebelloparenchymal disorder type 3 (ORPHA:1170, very frequent)
- POGZ: intellectual disability-microcephaly-strabismus-behavioral abnormalities syndrome (OMIM:616364, 98/102); White-Sutton syndrome (ORPHA:468678, frequent)
- POLD1 (DNA polymerase delta 1, catalytic subunit): immunodeficiency 120 (OMIM:620836, 1/1)
- POLR1B: Treacher-Collins syndrome (ORPHA:861, frequent)
- POLR1C: Treacher-Collins syndrome (ORPHA:861, frequent)
- POLR1D: Treacher Collins syndrome 2 (OMIM:613717, 2/7); Treacher-Collins syndrome (ORPHA:861, frequent)
- POLR3B: leukodystrophy, hypomyelinating, 8, with or without oligodontia and/or hypogonadotropic hypogonadism (OMIM:614381, 1/1); Charcot-Marie-Tooth disease, demyelinating, IIA 1I (OMIM:619742, 4/6)
- POLR3K: leukodystrophy, hypomyelinating, 21 (OMIM:619310, 1/2)
- POLRMT: combined oxidative phosphorylation deficiency 55 (OMIM:619743, 1/8)
- POMGNT2: muscular dystrophy-dystroglycanopathy type C8 (OMIM:618135, 2/3)
- POMT1: POMT1-related limb-girdle muscular dystrophy R11 (ORPHA:86812, frequent)
- POR: Congenital adrenal hyperplasia due to cytochrome P450 oxidoreductase deficiency (ORPHA:95699, occasional)
- POU3F3: snijders blok-fisher syndrome (OMIM:618604, 19/19)
- POU4F1: Non-progressive cerebellar ataxia with intellectual disability (ORPHA:314647, frequent)
- PPFIA3: PPFIA3-related neurodevelopmental disorder (OMIM:621122, 5/5)
- PPM1D: intellectual developmental disorder with gastrointestinal difficulties and high pain threshold (OMIM:617450)
- PPP1CB: Noonan syndrome-like disorder with loose anagen hair 2 (OMIM:617506, 8/8)
- PPP2CA: Houge-Janssens syndrome 3 (OMIM:618354, 10/14)
- PPP2R5C: Houge-Janssens syndrome 4 (OMIM:621185, 13/23)
- PPP2R5D: Houge-Janssens syndrome 1 (OMIM:616355, 11/11); Houge-Janssens syndrome type 1 (ORPHA:457279, very frequent)
- PPP3CA: Non-specific early-onset epileptic encephalopathy (ORPHA:442835, frequent)
- PRDM16: 1p36 deletion syndrome (ORPHA:1606, very frequent)
- PRKAR1B: Marbach-Schaaf neurodevelopmental syndrome (OMIM:619680, 6/6)
- PRKCZ: 1p36 deletion syndrome (ORPHA:1606, very frequent)
- PRKD1: congenital heart defects and ectodermal dysplasia (OMIM:617364, 1/2)
- PRKRA (protein activator of interferon induced protein kinase EIF2AK2): dystonia 16 (OMIM:612067)
- PRMT7: short stature-brachydactyly-obesity-global developmental delay syndrome (OMIM:617157, 4/4)
- PRNP: Huntington disease-like 1 (ORPHA:157941, occasional)
- PRODH: hyperprolinemia type 1 (OMIM:239500, 4/4)
- PRR12: neuroocular syndrome 1 (OMIM:619539, 3/3)
- PSMC3: Ebstein-Bezieau neurodevelopmental syndrome (OMIM:621539, 19/19)
- PSMD12: 17q24.2 microdeletion syndrome (ORPHA:529962, very frequent); Stankiewicz-Isidor syndrome (OMIM:617516, 5/6)
- PSMG2: proteasome-associated autoinflammatory syndrome 4 (OMIM:619183, 1/1)
- PTBP1: STAD syndrome (OMIM:621495, 2/2)
- PTEN: macrocephaly-autism syndrome (OMIM:605309, 2/3); Macrocephaly-intellectual disability-autism syndrome (ORPHA:210548, frequent)
- PTPMT1: neurodevelopmental disorder with ataxia and brain abnormalities (OMIM:621199, 6/6)
- PTS: 6-pyruvoyl-tetrahydropterin synthase deficiency (ORPHA:13, occasional)
- PURA: Severe neonatal hypotonia-seizures-encephalopathy syndrome due to 5q31.3 microdeletion (ORPHA:314655, frequent)
- PUS7: intellectual developmental disorder with abnormal behavior, microcephaly, and short stature (OMIM:618342, 9/9)
- PWAR1: Prader-Willi syndrome (OMIM:176270, very frequent)
- PWRN1: Prader-Willi syndrome (OMIM:176270, very frequent)
- PYCR1: PYCR1-related de Barsy syndrome (OMIM:614438, 1/1)
- QRICH1 (glutamine rich 1): Ververi-Brady syndrome 1 (OMIM:617982, 5/5)
- RAB3GAP2: Martsolf syndrome 1 (OMIM:212720, 1/1)
- RAI1: PMP22-RAI1 contiguous gene duplication syndrome (ORPHA:477817, very frequent); Smith-Magenis syndrome (ORPHA:819, very frequent); Smith-Magenis syndrome (OMIM:182290, 7/12)
- RALA: Hiatt-Neu-Cooper neurodevelopmental syndrome (OMIM:619311, 11/11)
- RAP1B: thrombocytopenia 11 with multiple congenital anomalies and dysmorphic facies (OMIM:620654, 3/4)
- RBMX: X-linked intellectual disability, Shashi type (ORPHA:85286, very frequent)
- RBSN: Kariminejad neurodevelopmental syndrome (OMIM:620937, 3/3)
- REL: 2p15p16.1 microdeletion syndrome (ORPHA:261349, very frequent)
- REPS1: neurodegeneration with brain iron accumulation 7 (OMIM:617916, 2/2)
- RERE: 1p36 deletion syndrome (ORPHA:1606, very frequent)
- RFC1: Cerebellar ataxia with neuropathy and bilateral vestibular areflexia syndrome (ORPHA:504476, frequent)
- RFC4: Morimoto-Ryu-Malicdan neuromuscular syndrome (OMIM:621010, 2/2)
- RFX7: intellectual developmental disorder, autosomal dominant 71, with behavioral abnormalities (OMIM:620330, 14/14)
- RHOBTB2: Alternating hemiplegia of childhood (ORPHA:2131, frequent)
- RIC1 (RIC1 partner of RAB6A GEF complex): Cleft lip/palate (ORPHA:199306, frequent)
- RIMS2: cone-rod synaptic disorder syndrome, congenital nonprogressive (OMIM:618970, 4/6)
- RLIM: intellectual disability, X-linked 61 (OMIM:300978, 3/3)
- RNASET2: cystic leukoencephalopathy without megalencephaly (OMIM:612951, 7/7)
- RNF113A: trichothiodystrophy 5, nonphotosensitive (OMIM:300953, 2/2)
- RNF125: Tenorio syndrome (OMIM:616260, 1/6)
- RNU2-2: developmental and epileptic encephalopathy 119 (OMIM:621304, 4/5)
- RNU4-2: neurodevelopmental disorder with hypotonia, brain anomalies, distinctive facies, and absent language (OMIM:620851, 9/9)
- RNU5B-1: neurodevelopmental disorder with seizures and joint laxity (OMIM:621302, 9/10)
- RNU6ATAC: Mendez-Johnson immunoneurologic syndrome (OMIM:621585, 1/1)
- RNU7-1: Aicardi-Goutieres syndrome 9 (OMIM:619487, 1/16)
- ROGDI: amelocerebrohypohidrotic syndrome (OMIM:226750, 4/4)
- RORA: intellectual developmental disorder with or without epilepsy or cerebellar ataxia (OMIM:618060, 10/13)
- RORB: epilepsy, idiopathic generalized, susceptibility to, 15 (OMIM:618357)
- RPGR: Primary ciliary dyskinesia (ORPHA:244, occasional)
- RPL10: intellectual developmental disorder, X-linked, syndromic 35 (OMIM:300998, 5/6); X-linked intellectual disability-cerebellar hypoplasia-spondylo-epiphyseal dysplasia syndrome (ORPHA:459070, frequent)
- RPS6KA3: intellectual developmental disorder, X-linked 19 (OMIM:300844, 3/6)
- RRM2B: Rod-Cone Dystrophy, Sensorineural Deafness, and Fanconi-Type Renal Dysfunction (OMIM:268315, 1/6)
- RRP7A: microcephaly 28, primary, autosomal recessive (OMIM:619453, 4/8)
- RSPH1 (radial spoke head component 1): Primary ciliary dyskinesia (ORPHA:244, occasional)
- RSPH3: Primary ciliary dyskinesia (ORPHA:244, occasional)
- RSPH4A: Primary ciliary dyskinesia (ORPHA:244, occasional)
- RSPH9: Primary ciliary dyskinesia (ORPHA:244, occasional)
- RSPRY1 (ring finger and SPRY domain containing 1): progressive spondyloepimetaphyseal dysplasia-short stature-short fourth metatarsals-intellectual disability syndrome (OMIM:616723, 1/1)
- RSRC1: intellectual developmental disorder, autosomal recessive 70 (OMIM:618402, 4/4)
- RTL1: Temple syndrome due to maternal uniparental disomy of chromosome 14 (ORPHA:96184, frequent); Temple syndrome due to paternal 14q32.2 hypomethylation (ORPHA:254531, very frequent); Temple syndrome due to paternal 14q32.2 microdeletion (ORPHA:254525, very frequent)
- RTTN: microcephalic primordial dwarfism due to RTTN deficiency (OMIM:614833)
- RUBCN: Autosomal recessive cerebellar ataxia-epilepsy-intellectual disability syndrome due to RUBCN deficiency (ORPHA:404499, very frequent); autosomal recessive spinocerebellar ataxia 15 (OMIM:615705, 2/2)
- RUSC2: intellectual developmental disorder, autosomal recessive 61 (OMIM:617773)
- RYR1: Autosomal recessive centronuclear myopathy (ORPHA:169186, occasional)
- RYR3: congenital myopathy 20 (OMIM:620310, 1/2)
- SATB1: developmental delay with dysmorphic facies and dental anomalies (OMIM:619228, 32/36); KOHLSCHUTTER-TONZ SYNDROME-LIKE (OMIM:619229, 21/23)
- SATB2: chromosome 2q32-q33 deletion syndrome (OMIM:612313, 1/1); 2q32q33 deletion syndrome (ORPHA:251019, very frequent)
- SCAF4: Fliedner-Zweier syndrome (OMIM:620511, 7/7)
- SCAPER: Bardet-Biedl syndrome (ORPHA:110, occasional)
- SCARF2: Van den Ende-Gupta syndrome (ORPHA:2460, occasional)
- SCLT1: Bardet-Biedl syndrome (ORPHA:110, occasional)
- SCN1A: Non-specific early-onset epileptic encephalopathy (ORPHA:442835, frequent); Epilepsy with myoclonic-atonic seizures (ORPHA:1942, very rare)
- SCN2A: Alternating hemiplegia of childhood (ORPHA:2131, frequent)
- SCN3A: Non-specific early-onset epileptic encephalopathy (ORPHA:442835, frequent); epilepsy, familial focal, with variable foci 4 (OMIM:617935, 1/4)
- SCN8A (sodium voltage-gated channel alpha subunit 8): Myoclonic epilepsy of infancy (ORPHA:86909, occasional); cognitive impairment with or without cerebellar ataxia (OMIM:614306, 2/3); Non-specific early-onset epileptic encephalopathy (ORPHA:442835, frequent)
- SCNM1: orofaciodigital syndrome 19 (OMIM:620107, 2/4)
- SCO2: cardioencephalomyopathy, fatal infantile, due to cytochrome c oxidase deficiency 1 (OMIM:604377, 1/2)
- SDCCAG8: Bardet-Biedl syndrome (ORPHA:110, occasional)
- SDHB: mitochondrial complex 2 deficiency, nuclear type 4 (OMIM:619224, 1/5)
- SEC23A: Craniolenticulosutural dysplasia (ORPHA:50814, occasional)
- SEL1L: progressive ataxia absent speech neurodevelopmental disorder with poor growth and dysmorphic facies (OMIM:621067, 1/1)
- SELENOI: spastic paraplegia 81, autosomal recessive (OMIM:618768, 4/4)
- SEMA6B: epilepsy, progressive myoclonic, 11 (OMIM:618876, 4/4)
- SET: intellectual developmental disorder, autosomal dominant 58 (OMIM:618106, 5/5)
- SETBP1: intellectual developmental disorder, autosomal dominant 29 (OMIM:616078, 33/34)
- SETD1A: neurodevelopmental disorder with speech impairment and dysmorphic facies (OMIM:619056, 14/14)
- SETD1B: intellectual developmental disorder with seizures and language delay (OMIM:619000, 2/3)
- SETD2: Luscan-Lumish syndrome (OMIM:616831)
- SETD5 (SET domain containing 5): intellectual disability-facial dysmorphism syndrome due to SETD5 haploinsufficiency (OMIM:615761, 8/9)
- SF3B4: Nager syndrome (ORPHA:245, very frequent); Nager acrofacial dysostosis (OMIM:154400, 2/7)
- SFXN4: growth and developmental delay-hypotonia-vision impairment-lactic acidosis syndrome (OMIM:615578, 2/2)
- SGCB: Beta-sarcoglycan-related limb-girdle muscular dystrophy R4 (ORPHA:119, frequent)
- SGSM3: autosomal recessive intellectual developmental disorder 84 (OMIM:620401, 4/4)
- SH2B1: Proximal 16p11.2 microdeletion syndrome (ORPHA:261197, frequent); Distal 16p11.2 microdeletion syndrome (ORPHA:261222, very frequent); Severe early-onset obesity-insulin resistance syndrome due to SH2B1 deficiency (ORPHA:329249, frequent)
- SHANK3: Phelan-McDermid syndrome (OMIM:606232, 13/13)
- SHROOM4 (shroom family member 4): X-linked intellectual disability, Stocco Dos Santos type (ORPHA:85288, frequent)
- SIAH1: Buratti-Harel syndrome (OMIM:619314, 5/5)
- SIK3: spondyloepimetaphyseal dysplasia, Krakow type (OMIM:618162, 1/2)
- SIM1: 6q16 microdeletion syndrome (ORPHA:171829, very frequent); SIM1-related Prader-Willi-like syndrome (ORPHA:398079, frequent)
- SIN3A: chromosome 15q24 deletion syndrome (OMIM:613406, 12/29)
- SKI: 1p36 deletion syndrome (ORPHA:1606, very frequent)
- SLC12A2: Delpire-McNeill syndrome (OMIM:619083)
- SLC13A5: Non-specific early-onset epileptic encephalopathy (ORPHA:442835, frequent)
- SLC16A2: Allan-Herndon-Dudley syndrome (ORPHA:59, frequent)
- SLC17A5: Salla disease (OMIM:604369)
- SLC1A2: Non-specific early-onset epileptic encephalopathy (ORPHA:442835, frequent)

Phenotype: Delayed speech and language development
A degree of language development that is significantly below the norm for a child of a specified age.
Identifier: HP:0000750
Synonyms: Deficiency of speech development; Delayed language development; Delayed speech; Delayed speech acquisition; Delayed speech development; Impaired speech and language development
Parent terms: is a Abnormal speech pattern; is a Language impairment; is a Neurodevelopmental delay
Child terms with annotated genes: Absent speech (482); Expressive language delay (61); Receptive language delay (18)
